Orc2 (Origin recognition complex subunit 2) (part 2 of 2)
Drosophila melanogaster, GTRD 18.06

Method: at least one ChIP-seq meta-cluster of the factor in the promoter, -1000 to +100 bp from the transcription start site

Bound genes, continued:
Gpo1, gpp, Gprk1, Gprk2, Gr5a, Gr63a, Gr97a, Graf, GramD1B, Grasp65, grau, Grip71, Grip84, GrlHz, grn, grnd, gro, grp, Grp170, grsm, Gs1, Gs1l, GstD1, GstD3, GstE1,
GstE10, GstE11, GstE12, GstE13, GstE3, GstO1, GstO2, GstO3, GstS1, GstT1, GstT3, GstT4, GstZ2, Gtpx, gudu, Gug, gukh, gus, gw, Gyc76C, Gycalpha99B, Gycbeta100B, Gyf, H, H15,
Hacd1, Hacd2, Hacl, Hakai, ham, hang, Hap40, Hasp, hay, HBS1, Hcf, Hcs, HDAC1, HDAC3, HDAC4, HDAC6, hdly, hdm, hebe, heca, Hecw, heix, Hel25E, Hel89B, Hem,
HemK1, hep, heph, HERC2, Herc4, Herp, Hers, Hex-A, Hexo2, Hgsnat, HGTX, Hibch, hid, Hil, HINT1, HIP, HIP-R, Hip14, HipHop, Hipk, HIPP1, Hira, hiro, His2A:CG33865, His2Av,
His3.3A, His3.3B, His3:CG33866, His4r, HisCl1, HisRS, HisT, hiw, Hmbs, Hmgcr, HmgD, Hmgs, HmgZ, Hml, Hmt4-20, Hmu, Hnf4, hng1, hng3, HnRNP-K, Ho, hob, hoe1, hoe2, homer,
hook, hop, how, HP1c, HP1D3csd, HP5, Hph, hpo, hppy, hpRNA:CR18854, HPS4, Hr3, Hr38, Hr39, Hr4, Hr78, Hr96, Hrb27C, Hrb87F, Hrb98DE, hrg, hrm, Hrs, hry, Hs2st,
Hs6st, Hsc70-3, Hsc70-4, Hsc70-5, Hsdl2, Hsepi, Hsf, Hsp110, Hsp22, Hsp23, Hsp26, Hsp27, Hsp60A, Hsp67Ba, Hsp67Bc, Hsp68, Hsp70Ba, Hsp83, HSPC300, hth, htk, HtrA2, hts, htt, Hus1-like,
hyd, Hydr1, Hydr2, hyx, hzg, ICA69, Ice1, ics, idc, Ide, Idgf2, Idgf3, Idgf6, Idh, Idh3a, Idh3b, Idi, if, ifc, Ifrd1, IFT52, IFT57, IKKepsilon, IleRS, IleRS-m,
Ilk, Ilp6, Ilp8, IM18, imd, Imp, ImpE3, ImpL2, inaE, inc, Indy, ine, Ing3, Ing5, Ino80, Inos, INPP5E, InR, insc, IntS1, IntS11, IntS12, IntS2, IntS3, IntS6,
IntS8, inv, Invadolysin, Inx2, Inx3, Ip259, IP3K1, IP3K2, Ip6k, IPIP, Ipk2, iPLA2-VIA, Ir60b, Ir60e, Irbp, Irc, Ire1, Irk1, Irk3, Irp-1B, IRSp53, Isha, Iswi, ITP, Itpr,
jagn, janA, janB, jar, Jarid2, Jasper, jbug, jdp, Jheh1, Jheh2, JhI-21, JhI-26, jigr1, JIL-1, jim, jing, JMJD4, JMJD7, Jon44E, Jon65Ai, jp, JTBR, jub, jumu, Jupiter,
jvl, Kank, Kap-alpha1, Kap3, Kat60, kay, kcc, Kcmf1, KCNQ, Kdm2, Kdm3, Kdm4B, Kdm5, kdn, Keap1, kek1, kek4, kek5, kel, ken, kermit, key, Khc, Khc-73, kibra,
Kif3C, kipf, kis, klar, Klc, KLHL18, Klp10A, Klp31E, Klp67A, Klp68D, Klp98A, klu, kmr, kn, ko, koi, KP78a, KP78b, Kpc1, Kpc2, Kr-h1, Kr-h2, kra, kraken, kri,
krimp, Krn, KrT95D, krz, ksh, ksr, kst, kud, kuk, Kul, kune, kuz, kz, l(1)G0196, l(1)G0289, l(1)G0320, l(1)G0469, l(2)05287, l(2)05714, l(2)34Fd, l(2)dtl, l(2)gd1, l(2)gl, l(2)k01209, l(2)k05819,
l(2)k09022, l(2)k09913, l(2)k10201, l(2)k14505, l(2)SH0834, l(3)04053, l(3)05822, l(3)07882, l(3)73Ah, l(3)76BDm, l(3)L1231, l(3)mbt, l(3)neo38, l(3)psg2, L2HGDH, La, Lac, lace, Lam, lama, LamC, Lamp1, Lamtor2, Lamtor4, LanA,
LanB1, LanB2, lap, Lar, lark, larp, Larp4B, Lasp, lawc, lbe, lbk, Lcp2, Lcp3, Lcp9, Ldh, lds, lectin-22C, lectin-24Db, lectin-28C, Lectin-galC1, Lerp, Letm1, LeuRS-m, levy, Lgr1,
lgs, Lhr, lic, lig, lili, lilli, Lim1, lin, lin-52, Lint-1, Liprin-alpha, Liprin-beta, Lipt1, Lipt2, Lis-1, Lk6, Lkb1, lmgA, lmgB, Lmpt, lncRNA:CR15061, lncRNA:CR30055, lncRNA:CR31044, lncRNA:CR31781, lncRNA:CR31840,
lncRNA:CR32027, lncRNA:CR32218, lncRNA:CR32368, lncRNA:CR32582, lncRNA:CR32636, lncRNA:CR33963, lncRNA:CR34044, lncRNA:CR42549, lncRNA:CR42646, lncRNA:CR42657, lncRNA:CR42719, lncRNA:CR42862, lncRNA:CR43126, lncRNA:CR43130, lncRNA:CR43234, lncRNA:CR43242, lncRNA:CR43256, lncRNA:CR43301, lncRNA:CR43314, lncRNA:CR43417, lncRNA:CR43431, lncRNA:CR43440, lncRNA:CR43459, lncRNA:CR43493, lncRNA:CR43496,
lncRNA:CR43626, lncRNA:CR43644, lncRNA:CR43650, lncRNA:CR43651, lncRNA:CR43686, lncRNA:CR43704, lncRNA:CR43765, lncRNA:CR43837, lncRNA:CR43857, lncRNA:CR43883, lncRNA:CR43900, lncRNA:CR43907, lncRNA:CR43945, lncRNA:CR43958, lncRNA:CR43988, lncRNA:CR43995, lncRNA:CR44016, lncRNA:CR44056, lncRNA:CR44068, lncRNA:CR44092, lncRNA:CR44096, lncRNA:CR44103, lncRNA:CR44146, lncRNA:CR44149, lncRNA:CR44172,
lncRNA:CR44178, lncRNA:CR44206, lncRNA:CR44209, lncRNA:CR44218, lncRNA:CR44283, lncRNA:CR44285, lncRNA:CR44294, lncRNA:CR44299, lncRNA:CR44316, lncRNA:CR44317, lncRNA:CR44392, lncRNA:CR44415, lncRNA:CR44417, lncRNA:CR44440, lncRNA:CR44441, lncRNA:CR44442, lncRNA:CR44444, lncRNA:CR44458, lncRNA:CR44466, lncRNA:CR44499, lncRNA:CR44517, lncRNA:CR44556, lncRNA:CR44589, lncRNA:CR44619, lncRNA:CR44655,
lncRNA:CR44662, lncRNA:CR44679, lncRNA:CR44712, lncRNA:CR44713, lncRNA:CR44714, lncRNA:CR44717, lncRNA:CR44727, lncRNA:CR44728, lncRNA:CR44733, lncRNA:CR44740, lncRNA:CR44741, lncRNA:CR44748, lncRNA:CR44749, lncRNA:CR44754, lncRNA:CR44758, lncRNA:CR44759, lncRNA:CR44762, lncRNA:CR44763, lncRNA:CR44773, lncRNA:CR44779, lncRNA:CR44784, lncRNA:CR44791, lncRNA:CR44805, lncRNA:CR44809, lncRNA:CR44814,
lncRNA:CR44825, lncRNA:CR44831, lncRNA:CR44842, lncRNA:CR44851, lncRNA:CR44867, lncRNA:CR44868, lncRNA:CR44895, lncRNA:CR44933, lncRNA:CR44938, lncRNA:CR44966, lncRNA:CR44974, lncRNA:CR44977, lncRNA:CR44985, lncRNA:CR44991, lncRNA:CR44994, lncRNA:CR44999, lncRNA:CR45004, lncRNA:CR45018, lncRNA:CR45054, lncRNA:CR45165, lncRNA:CR45168, lncRNA:CR45169, lncRNA:CR45181, lncRNA:CR45183, lncRNA:CR45187,
lncRNA:CR45204, lncRNA:CR45215, lncRNA:CR45217, lncRNA:CR45221, lncRNA:CR45265, lncRNA:CR45267, lncRNA:CR45269, lncRNA:CR45277, lncRNA:CR45291, lncRNA:CR45297, lncRNA:CR45301, lncRNA:CR45321, lncRNA:CR45345, lncRNA:CR45363, lncRNA:CR45383, lncRNA:CR45400, lncRNA:CR45404, lncRNA:CR45433, lncRNA:CR45438, lncRNA:CR45463, lncRNA:CR45472, lncRNA:CR45517, lncRNA:CR45519, lncRNA:CR45530, lncRNA:CR45531,
lncRNA:CR45564, lncRNA:CR45585, lncRNA:CR45609, lncRNA:CR45618, lncRNA:CR45632, lncRNA:CR45637, lncRNA:CR45640, lncRNA:CR45650, lncRNA:CR45660, lncRNA:CR45668, lncRNA:CR45681, lncRNA:CR45684, lncRNA:CR45717, lncRNA:CR45793, lncRNA:CR45805, lncRNA:CR45808, lncRNA:CR45914, lncRNA:CR45939, lncRNA:CR45949, lncRNA:CR45962, lncRNA:CR46006, lncRNA:CR46009, lncRNA:CR46036, lncRNA:CR46061, lncRNA:CR46075,
lncRNA:CR46085, lncRNA:CR46090, lncRNA:CR46094, lncRNA:CR46204, lncRNA:CR46229, lncRNA:CR46257, lncRNA:CR46258, lncRNA:CR46268, lncRNA:CR46322, lncRNA:Hsromega, lncRNA:let7C, lncRNA:roX1, lncRNA:roX2, lncRNA:yar, Lnk, Lnpk, loaf, loco, lola, lolal, lost, LPCAT, Lpin, LpR2, Lpt,
lqf, Lrch, LRP1, Lrp4, LRR, Lrr47, Lrrk, Lsd-2, LSm1, Lsm12a, LSm7, Ltn1, LTV1, luna, lute, LysRS, M1BP, M6, M7BP, mab-21, mAcon1, Mad, Mad1, mad2, Maf1,
Magi, mago, MagR, magu, mahj, Mal-A5, Mal-B2, mam, mamo, MAN1, Manf, Map205, MAPk-Ak2, Mapmodulin, Marf, mars, mask, Mat1, Mat89Ba, mats, Mau2, mbc, MBD-R2, mbf1, mbl,
Mbs, mbt, Mcad, Mccc1, Mcm10, Mcm2, Mcm5, Mcm6, MCPH1, Mcr, MCTS1, MCU, Mdh1, Mdh2, mdu, mdy, me31B, Med, MED1, MED10, MED14, MED15, MED19, MED20, MED21,
MED23, MED25, MED26, MED27, MED31, MED4, MED6, MED7, MED8, MED9, Mef2, mEFTs, mEFTu1, Megf8, mei-P22, mei-P26, mei-S332, mei-W68, Meics, meigo, Mekk1, melt, Meltrin, Membrin, Men,
Men-b, MEP-1, MESK2, MESR3, MESR4, MESR6, Mettl3, mew, mfas, Mfe2, mfr, mfrn, MFS10, MFS14, MFS16, MFS3, MFS9, Mgat1, Mgat2, Mgat4a, mge, mgl, Mgstl, Mgtor, Mhcl,
mi, Mi-2, mib1, mib2, Mic26-27, Mical, MICAL-like, MICU1, MICU3, mIF2, mIF3, Miga, milt, mim, mino, mio, mip120, mip40, mir-11182, mir-14, mir-2493, mir-2496, mir-2501, mir-279, mir-282,
mir-303, mir-308, mir-318, mir-34, mir-3643, mir-3645, mir-375, mir-4912, mir-4918, mir-4942, mir-4949, mir-4955, mir-4962, mir-4968, mir-4974, mir-4977, mir-4978, mir-4980, mir-4981, mir-4985, mir-8, mir-9373, mir-9374, mir-966, mir-967,
mir-982, mir-986, mir-994, mir-995, Miro, mirr, Mitf, mkg-p, Mkk4, Mkp, MKP-4, Mkp3, Mkrn1, Mks1, Mlc-c, mld, mldr, mle, mlt, MME1, Mmp1, Mmp2, Mms19, mms4, mmy,
mnb, mnd, MnM, Mnn1, Mnr, Mnt, Mob2, Mob4, Moca-cyp, Mocs1, Mocs2A, Mocs2B, mod, mod(mdg4), Moe, moi, mol, mon2, Mondo, moody, mor, mora, morgue, Mov10, Mp,
MP1, Mpc1, Mpcp2, Mpp6, Mppe, Mps1, mRF1, MrgBP, Mrgn1, mri, mrj, Mrm2, MRP, Mrp4, Mrp5, mRpL1, mRpL11, mRpL13, mRpL15, mRpL16, mRpL17, mRpL2, mRpL21, mRpL22, mRpL23,
mRpL24, mRpL3, mRpL33, mRpL34, mRpL39, mRpL42, mRpL45, mRpL47, mRpL48, mRpL49, mRpL50, mRpL51, mRpL53, mRpL55, mRpS11, mRpS14, mRpS16, mRpS17, mRpS21, mRpS22, mRpS23, mRpS26, mRpS31, mRpS6, mRpS9,
mrt, mrva, ms(3)K81, msb1l, msi, msk, msl-1, msl-2, msl-3, msn, Msp300, mspo, msps, MsrA, Mst85C, Mt2, mt:ND1, mt:ND3, mt:ND4L, mt:ND5, mt:tRNA:Ala-TGC, mt:tRNA:Arg-TCG, mt:tRNA:Cys-GCA, mt:tRNA:Glu-TTC, mt:tRNA:Gly-TCC,
mt:tRNA:His-GTG, mt:tRNA:Leu-TAG, mt:tRNA:N, mt:tRNA:Pro-TGG, mt:tRNA:Ser-GCT, mt:tRNA:Ser-TGA, mt:tRNA:Tyr-GTA, MTA1-like, Mtap, Mtch, mtd, MTF-1, mtgo, mth, mthl1, mthl10, mthl14, mthl2, mthl3, mthl5, mthl7, mthl8, mthl9, Mtl, mtm,
Mtmr6, MtnA, mTor, Mtp, Mtpalpha, MTPAP, Mtpbeta, mts, mtsh, mtSSB, mu2, mub, mud, Mul1, Mur11Da, Mur2B, mura, mus101, mus201, mus301, mus312, Mvb12, Mvd, Mvk, Mvl,
mxt, Myb, Mybbp1A, Myc, myd, Myd88, myo, Myo28B1, Myo31DF, Myo61F, MYPT-75D, mys, N, Naa15-16, Naa20A, Naa40, Naa60, Naa80, Nab2, nac, Nacalpha, nAChRalpha7, nAChRbeta3, NaCP60E, Nadk1a,
Nadk1b, Nadk2, Nadsyn, Naglu, Nak, nan, nanos, NANS, Nap1, NaPi-III, Nasp, NAT1, Naus, Naxd, Naxe, Nbr, NC2alpha, Ncc69, ncd, nclb, ncm, Ncoa6, Nct, ND-13A, ND-15,
ND-20, ND-23, ND-39, ND-49, ND-51, ND-AGGG, ND-ASHI, ND-B14.5A, ND-B14.7, ND-B15, ND-B17, ND-B18, ND-B22, ND-B8, ND-MLRQ, ND-MWFE, ND-PDSW, Ndae1, Ndc80, Ndf, Ndfip, NdufA3, NdufV3, neb, Neb-cGP,
nebu, Nedd4, Nedd8, nej, Nelf-A, Nelf-E, Nemp, nemy, Neos, Nep2, Nep7, Nepl4, Nepl8, nero, nes, net, NetA, neur, Nf-YA, Nf-YB, Nf-YC, Nf1, NFAT, Nhe1, Nhe2,
Nhe3, NHP2, Nin, ninaG, NiPp1, Nipped-A, Nipped-B, Nipsnap, NK7.1, NKAIN, NKCC, nkd, NLaz, Nle, Nlp, nmd, Nmda1, Nmnat, nmo, Nmt, Nnf1a, noc, Noc2, Noc3, nocte,
nod, noi, nolo, Non1, nonA, nonA-l, Nop10, Nop17l, nop5, Nop56, Nop60B, nopo, Nopp140, norpA, Nost, Not1, Not11, Not3, Np, NP15.6, Npc1a, Npc2a, Npc2b, Nph, Npl4,
Nprl2, Nprl3, Nrd1, Nrg, Nrt, nrv1, nrv2, Ns1, NSD, Nse1, Nsf2, nsl1, nSMase, Nt5a, Nt5b, Nt5c, Ntan1, Ntf-2, Ntl, Ntmt, NTPase, NtR, Nuak, nub, Nubp2,
Nubpl, NUCB1, nudC, nudE, nuf, Nuf2, Nufip, Nulp1, numb, Nup107, Nup153, Nup154, Nup205, Nup214, Nup35, Nup37, Nup43, Nup44A, Nup50, Nup58, Nup62, Nup75, Nup93-1, Nup98-96, Nurf-38,
nvy, Nxf3, nxf4, O-fut2, oaf, Oat, Oatp30B, Oatp74D, obe, Obp99b, oc, ocm, Ocrl, Oda, Oga, Ogdh, Ogg1, ogre, ohgt, okr, olf186-M, olf413, omd, ome, opa,
opm, Optix, Or67b, Or71a, Or88a, Or9a, Orai, orb2, Orc4, Orc5, Orcokinin, Orct, orion, ORMDL, Osbp, Oscillin, osi, osp, OstDelta, osy, otk, otk2, otp, ova, ox,
oxt, oys, p, p120ctn, p130CAS, p23, p24-1, P32, p38a, p38b, p47, P58IPK, P5CDh1, P5cr-2, pAbp, Pabp2, pad, Paics, pain, Paip1, Paip2, Pak3, Pal1, pall, pan,
PAN2, PAN3, Panx, papi, PAPLA1, Papss, Papst2, par-1, Parg, Paris, park, pasi1, Pask, Pat1, path, Patr-1, Patronin, Patsas, Pax, pbl, Pbp49, Pbp95, Pc, PCB, Pcl,
PCNA, pcs, Pcyt1, PDCD-5, Pdcd4, Pde11, Pde8, Pde9, pdgy, Pdhb, Pdk, Pdk1, Pdp, Pdp1, pds5, Pdss2, PDZ-GEF, peb, Pef, PEK, pelo, Pep, Pepck1, per, pes,
Pex1, Pex11c, Pex14, Pex16, Pex19, Pez, Pfas, Pfk, Pfrx, Pgam5, Pgant1, Pgant5, Pgant6, Pgant7, Pgant9, PGAP3, Pgd, Pgi, Pgk, Pglym78, PGRP-LA, PGRP-LB, PGRP-LC, PGRP-LE, PGRP-LF,
PGRP-SB2, ph-d, ph-p, PH4alphaEFB, Phae1, Phb1, Phb2, PheRS-m, Phf7, PhKgamma, Phm, Phs, phtf, PI31, Pi3K21B, Pi3K68D, Pi3K92E, Pi4KIIalpha, Pi4KIIIalpha, pic, pico, Picot, Piezo, Pif1, Pif1A,
Pif1B, PIG-A, PIG-B, PIG-C, PIG-K, PIG-L, PIG-M, PIG-N, PIG-Q, PIG-T, PIG-Wa, PIG-Wb, PIG-Z, Pig1, pigeon, pigs, Pih1D1, Pink1, Pino, pins, pinta, pippin, pirk, Pis, pit,
pita, Pits, Pitslre, pix, pk, Pka-C1, Pka-R1, Pka-R2, pkaap, Pkc98E, PKD, Pkn, Plc21C, Pldn, ple, PlexA, PlexB, Pli, pll, Plod, Plp, plu, plum, plx, PMCA,
Pmm2, Pms2, Pngl, PNPase, pnr, pns, pnt, pnut, PNUTS, Poc1, pod1, poe, Pof, PolA1, PolA2, PolD1, PolD3, POLDIP2, PolE1, PolE4, PolI, polo, Polr1D, Polr1H, Polr2A,
Polr2D, Polr2E, Polr2F, Polr2H, Polr2I, Polr2J, Polr2K, Polr2M, Polr3A, Polr3C, Polr3F, Polr3H, Polr3I, PolrMT, PolZ1, PolZ2, Pomp, Pop1, Pop2, Pop4, porin, pot, Pp1-87B, Pp1-Y1, Pp1alpha-96A,
Pp2B-14D, Pp2C1, Ppa, ppan, Ppcdc, PpD3, ppk12, ppk29, ppk5, Ppn, PPP4R2r, pps, Ppt1, Ppt2, PpV, pr, prage, PRAS40, PrBP, prd1, pre-mod(mdg4)-AA, pre-mod(mdg4)-AB, pre-mod(mdg4)-AD, pre-mod(mdg4)-AE, pre-mod(mdg4)-B,
pre-mod(mdg4)-C, pre-mod(mdg4)-E, pre-mod(mdg4)-G, pre-mod(mdg4)-H, pre-mod(mdg4)-I, pre-mod(mdg4)-J, pre-mod(mdg4)-K, pre-mod(mdg4)-L, pre-mod(mdg4)-N, pre-mod(mdg4)-O, pre-mod(mdg4)-P, pre-mod(mdg4)-T, pre-mod(mdg4)-U, pre-mod(mdg4)-V, pre-mod(mdg4)-W, pre-mod(mdg4)-X, pre-mod(mdg4)-Y, pre-mod(mdg4)-Z, prel, Prestin, prg, primo-1, PRL-1, prod, promL,
Prosalpha2, Prosalpha3, Prosalpha5, Prosalpha6, Prosalpha7, Prosap, Prosbeta1, Prosbeta2, Prosbeta5, Prosbeta7, Prp16, Prp19, Prp3, Prp38, Prp39, Prp40, Prp4k, Prp8, Prtl99C, prtp, Prx2, Prx3, Prx4, Prx5, Prx6b,
Prx6c, ps, Psc, Psf1, Psf2, Psf3, Psi, psidin, psq, pst, ptc, Pten, pths, Ptip, PTP-ER, Ptp10D, Ptp4E, Ptp52F, Ptp61F, Ptp69D, Ptp99A, Ptpmeg, Ptpmeg2, Ptx1, Pu,
puc, puf, pum, puml, Pur-alpha, Pura, Pus1, Pus7, put, Pvf1, Pvf2, Pvf3, Pvr, px, pxb, PXo, pyd, pygo, PyK, Pym, pyr, Pyroxd1, pzg, QIL1, qkr54B,
qkr58E-1, qkr58E-2, qkr58E-3, qm, qsm, r, r-l, r2d2, Rab1, Rab11, Rab14, Rab18, Rab2, Rab21, Rab23, Rab26, Rab3-GAP, Rab30, Rab32, Rab39, Rab4, Rab40, Rab5, Rab6, Rab7,
Rab8, Rabex-5, RabGGTa, RabX1, Rac1, Rac2, Rack1, Rad23, Rad60, Rae1, Raf, RAF2, RagA-B, RagC-D, Rala, RalGPS, Ran, Ranbp16, RanBP3, RanBPM, RanGAP, ranshi, Rap2l, RapGAP1, ras,
Ras64B, RasGAP1, raskol, Rassf, RASSF8, rau, raw, rb, Rb97D, Rbbp5, Rbcn-3A, Rbcn-3B, Rbf, Rbfox1, Rbm13, Rbp1-like, Rbp6, Rbpn-5, Rbsn-5, Rca1, Rcc1, Rcd-1, Rcd2, Rcd4, Rchy1,
rdgB, rdgBbeta, Rdh1, rdog, rdx, Reck, RecQ4, RecQ5, red, ReepA, ReepB, REG, Reg-2, Reg-5, Regnase-1, regucalcin, Rel, Remo, rempA, Reps, rept, REPTOR, retm, retn, RfC38,
RFeSP, Rfk, Rfx, rg, Rga, Rgl, rgn, rgr, Rh4, Rh5, Rhau, rhea, Rheb, rho, rho-7, Rho1, RhoBTB, RhoGAP100F, RhoGAP18B, RhoGAP19D, RhoGAP1A, RhoGAP71E, RhoGAP92B, RhoGAP93B, RhoGAPp190,
RhoGEF2, RhoGEF3, RhoL, RhoU, Rhp, rib, Ric, ric8a, rictor, Rif1, Rift, Rilpl, Rim2, rin, ringer, RIOK1, RIOK2, Rip11, Ripalpha, Rlip, Rm62, Rme-8, RN-tre, RNASEK, RNaseMRP:RNA,
RNaseZ, Rnb, Rnf146, RNF220, rngo, rnh1, Rnp4F, RnpS1, ro, robls54B, robo1, robo2, Roc2, rod, Roe1, rogdi, roh, Rok, rols, Root, Rop, roq, Ror, rost, Rox8,
RPA1, Rpi, RpL10, RpL10Ab, RpL11, RpL12, RpL13, RpL13A, RpL14, RpL15, RpL17, RpL18, RpL18A, RpL19, RpL21, RpL22, RpL23, RpL23A, RpL24, RpL24-like, RpL26, RpL27, RpL27A, RpL28, RpL29,
RpL3, RpL30, RpL31, RpL32, RpL34b, RpL35, RpL35A, RpL36, RpL36A, RpL37-1, RpL37A, RpL38, RpL39, RpL4, RpL40, RpL41, RpL5, RpL7, RpL7-like, RpL7A, RpL8, RpL9, RpLP0, RpLP0-like, RpLP1,
Rpn1, Rpn10, Rpn13, Rpn2, Rpn6, Rpn7, Rpn8, Rpn9, Rpp20, Rpp21, rpr, RpS10a, RpS10b, RpS11, RpS13, RpS14a, RpS14b, RpS15, RpS15Aa, RpS16, RpS17, RpS18, RpS19a, RpS19b, RpS2,
RpS20, RpS21, RpS23, RpS24, RpS25, RpS26, RpS27, RpS27A, RpS28a, RpS28b, RpS29, RpS30, RpS3A, RpS4, RpS5a, RpS6, RpS7, RpS8, RpS9, Rpt3, Rpt4, Rpt5, Rpt6, Rrp42, Rrp45,
Rrp46, Rrp47, Rrp5, Rrp6, Rs1, Rsbp15, rst, rswl, Rtca, RtcB, Rtel1, Rtf1, RtGEF, Rtnl1, rtv, Rubicon, rudhira, rumi, rump, rush, rut, rux, RYBP, S, S6k,
S6kII, S6KL, Sac1, sage, SAK, salm, salr, Sam-S, SamDC, Samuel, sand, sano, Sans, Sap-r, Sap130, Sap47, Sar1, Sara, Sarm, Sas-4, Sas10, sax, Saysd1, sba, sbb,
Sbds, Sbf, sbm, Sc2, SC35, scaf6, SCaMC, Scamp, SCAP, SCAR, scaRNA:MeU5-G38, SCCRO, SCCRO3, sced, scf, Scgalpha, Scgbeta, schlank, Sclp, Scm, scny, SCOT, scpr-C, ScpX, Scr,
scra, scramb1, scramb2, scrib, Scsalpha1, Scsalpha2, ScsbetaA, ScsbetaG, scu, scyl, sd, Sdb, Sdc, SdhA, SdhB, SdhC, SdhD, sdk, sdt, sea, Sec10, Sec13, Sec16, Sec20, Sec22,
Sec23, Sec24CD, Sec31, Sec61alpha, Sec61beta, Sec61gamma, Sec63, Sec71, Sec8, Secp43, SecS, sei, sel, SelG, SelR, Sema1a, Sema1b, Sema2a, Sema2b, Sema5c, sens, Septin1, Septin4, SERCA, Serinc,
SerRS, SerT, sesB, Sesn, Set, Set2, Set8, Setd3, Setx, SF1, SF2, Sf3a1, Sf3b1, Sf3b2, Sf3b3, Sf3b6, sfl, Sfmbt, Sfp23F, Sfp26Ad, Sfxn1-3, Sfxn2, Sgf29, sgg, sgl,
sgll, Sgs1, Sgs3, Sgs4, Sgs5, Sgs7, Sgs8, Sgsf, Sgt, Sgt1, Sh, Sh3beta, SH3PX1, shams, Shawn, Shc, shd, shep, shg, shi, Shmt, shn, shop, shot, shrb,
Shrm, shtd, shu, shv, sicily, sick, side-IV, sigmar, Sik3, sima, simj, Sin1, Sin3A, sina, sip3, Sirt1, Sirt2, Sirt4, Sirup, siz, SK, Sk2, skd, SKIP, Skp2,
SkpA, SkpB, sktl, sky, sl, Slbp, SLC22A, SLC5A11, slgA, Slh, sli, slif, Slik, slim, SLIRP1, SLIRP2, Slmap, slmb, slmo, Slob, slow, Slu7, slv, slx1, sm,
smash, SmB, SMC1, SMC2, SMC3, SmD1, SmD2, SmD3, SmE, smg, Smg6, smid, smo, Smox, smp-30, Smr, Sms, SMSr, Smu1, Smurf, Smyd4-3, Smyd4-4, Smyd5, SmydA-9, sn,
snama, Snap24, sncRNA:128, sncRNA:157, sncRNA:204, sncRNA:430t, sncRNA:641, sncRNA:649, sncRNA:CR43701, snf, SNF4Agamma, sni, sno, Snoo, snoRNA:185, snoRNA:229, snoRNA:291, snoRNA:2R:9445205, snoRNA:2R:9445410, snoRNA:CG43051-a, snoRNA:Dek-a, snoRNA:gcl-a, snoRNA:hts-a, snoRNA:M, snoRNA:Me18S-A1576,
snoRNA:Me18S-A425, snoRNA:Me18S-C1096, snoRNA:Me18S-C1366, snoRNA:Me18S-C1831, snoRNA:Me18S-C1968, snoRNA:Me18S-C419, snoRNA:Me18S-G1620, snoRNA:Me28S-A1322, snoRNA:Me28S-A1666a, snoRNA:Me28S-A2113, snoRNA:Me28S-A3407a, snoRNA:Me28S-A774a, snoRNA:Me28S-A774b, snoRNA:Me28S-C2645a, snoRNA:Me28S-C2645b, snoRNA:Me28S-C2645c, snoRNA:Me28S-C3227a, snoRNA:Me28S-C3227b, snoRNA:Me28S-C3420a, snoRNA:Me28S-G2173, snoRNA:Me28S-G3081a, snoRNA:Me28S-G3253, snoRNA:Me28S-G3255a, snoRNA:Me28S-G980, snoRNA:Me28S-U1848,
snoRNA:Me28S-U2134a, snoRNA:Me28S-U2134b, snoRNA:Me28S-U3344a, snoRNA:Or-aca2, snoRNA:Or-aca3, snoRNA:Or-aca4, snoRNA:Or-aca5, snoRNA:Or-CD11a, snoRNA:Or-CD11b, snoRNA:Or-CD11c, snoRNA:Or-CD8, snoRNA:Psi18S-1086, snoRNA:Psi18S-1275, snoRNA:Psi18S-1295, snoRNA:Psi18S-1347a, snoRNA:Psi18S-1347b, snoRNA:Psi18S-1377a, snoRNA:Psi18S-176, snoRNA:Psi18S-525a, snoRNA:Psi18S-525b, snoRNA:Psi18S-525c, snoRNA:Psi18S-640a, snoRNA:Psi18S-920, snoRNA:Psi28S-1153, snoRNA:Psi28S-1175a,
snoRNA:Psi28S-1180, snoRNA:Psi28S-1232, snoRNA:Psi28S-2444, snoRNA:Psi28S-2622, snoRNA:Psi28S-2626, snoRNA:Psi28S-2648, snoRNA:Psi28S-2949, snoRNA:Psi28S-3308, snoRNA:Psi28S-3327a, snoRNA:Psi28S-3342, snoRNA:SC35-a, snoRNA:SC35-b, snoRNA:U14:30Ea, snoRNA:U14:30Eb, snoRNA:U3:9B, snoRNA:U49:66Da, snoRNA:U49:66Db, Snp, sNPF-R, snRNA:LU, snRNA:U12, snRNA:U1:95Ca, snRNA:U2:34ABb, snRNA:U4:39B, snRNA:U5:63BC,
snRNA:U6:96Ac, snRNP-U1-70K, snRNP-U1-C, SNRPG, Snx1, Snx16, Snx21, Snx27, Snx3, Snx6, so, Sobp, Socs16D, Socs36E, Sod1, Sod2, Sod3, Sodh2, sofe, sog, sol, solo, sordd1, sotv, sowah,
Sox14, Sox21b, SoxN, SoYb, SP1029, SP1173, sp3, spag, SPARC, spas, Spase12, Spase22-23, Spase25, Spc105R, Spc25, spdi, SpdS, Spec2, spen, Spf30, Spf45, spg, spi, spict, spin,
Spindly, spir, spirit, Sply, Spn, spn-B, spn-E, spn-F, Spn27A, Spn28Db, Spn42Da, Spn55B, Spn88Ea, Spn88Eb, SPoCk, spoon, Spp, SppL, Spps, Spred, spri, sprt, Sps1, Sps2, Spt,
Spt-I, Spt20, Spt5, Spt6, Spt7, Sptr, Sptz, Spx, spz, spz6, sqd, sqh, Sqor, squ, sqz, sr, sra, Sras, Src42A, Src64B, SREBP, Srg3, srl, sro, srp,
Srp14, Srp19, Srp54, Srp54k, Srp68, Srp72, Srp9, SrpRalpha, Srrm1, Srrm234, srw, Sry-alpha, Sry-beta, Sry-delta, ss, Ssadh, Ssdp, ssh, Ssl1, ssp2, ssp3, ssp6, SsRbeta, ssx, sta,
stai, Stam, stan, stas, Stat92E, stau, stc, stck, step, stg, sti, stil, Stim, Sting, Stip1, stl, stmA, Stoml2, strat, Strica, Strip, Strn-Mlck, Strump, Stt3A, Stt3B,
STUB1, sturkopf, stv, stwl, stx, sty, Su(dx), su(f), Su(fu), Su(H), Su(P), su(sable), Su(Tpl), Su(var)2-10, Su(var)2-HP2, Su(var)3-3, su(w[a]), Su(z)2, subdued, sug, Sulf1, Sumo, superdeath, Sur-8, Surf6,
sut1, SuUR, Suv3, Svil, svp, svr, sw, swa, SWIP, Swip-1, swm, Swt1, Sxl, Syb, syd, Sym, Syn1, Syn2, Synd, Synj, Syp, Syt14, Syx13, Syx16, Syx17,
Syx18, Syx1A, Syx7, t-cup, T48, Tab2, tacc, Taf1, Taf11, Taf12, TAF1B, TAF1C-like, Taf2, Taf4, Taf6, Taf7, Taf8, Taf9, tai, Tailor, Tak1, tal-1A, tal-2A, tal-3A, tal-AA,
Taldo, tamo, Tango14, Tango2, Tango5, Tango6, Tango9, tank, tant, Tao, tapas, Tapdelta, tara, Targ3, Tasp1, tau, tay, Tbc1d15-17, Tbc1d22, TBC1D23, Tbc1d8-9, Tbcc, Tbcd, Tbce, Tcs3,
Tcs4, Tcs5, Tctp, Tdg, Tdrd3, tea, tefu, Teh1, tei, tej, Tektin-C, Ten-a, Ten-m, Tep2, Tep3, Tep4, Tes, Tet, tex, Tfb1, Tfb4, TfIIA-L, TfIIA-S, TfIIB, TfIIEalpha,
TfIIFbeta, TfIIS, Tg, Tgi, tgo, Tgs1, Tgt, THADA, THG, thoc5, Thor, ThrRS, Tie, Tif-IA, Tig, tim, Tim10, Tim17b, Tim17b1, Tim23, Tim8, Tim9a, timeout, Timp, Tina-1,
tinc, Tip60, Tis11, tko, tkv, Tl, Tlk, Tm1, TM9SF2, TM9SF3, TM9SF4, Tmem131, Tmem214, TMEM216, Tmem43, Tmem63, Tmep, Tmf, Tmhs, tmod, Tmtc3, tna, Tnks, Tnpo, Tob,
toc, toe, tok, Toll-7, Tollo, Tom40, Tom7, Tomosyn, Top1, Top2, Top3alpha, Top3beta, tou, tow, toy, TP53INP, Tpi, TppII, Tpr2, Tpst, Tpt, tra, Traf4, Traf6, tral,
TRAM, trbd, trbl, trc, Trc8, Tre1, Treh, trem, Tret1-1, Trf, Trf2, Trf4-1, trh, Trim9, trio, Trissin, Trl, Trm1, Trm7-32, Trmt112, tRNA:Ala-AGC-2-8, tRNA:Ala-CGC-1-2, tRNA:Ala-CGC-1-3, tRNA:Ala-TGC-1-1, tRNA:Arg-ACG-1-3,
tRNA:Arg-ACG-1-4, tRNA:Arg-TCG-2-1, tRNA:Arg-TCT-1-1, tRNA:Asn-GTT-1-7, tRNA:Asn-GTT-1-8, tRNA:Asp-GTC-1-4, tRNA:Asp-GTC-1-5, tRNA:Cys-GCA-1-1, tRNA:Cys-GCA-1-2, tRNA:Cys-GCA-1-3, tRNA:Cys-GCA-3-1, tRNA:Glu-CTC-2-3, tRNA:Glu-TTC-1-4, tRNA:Gly-GCC-1-13, tRNA:Gly-TCC-1-2, tRNA:His-GTG-1-4, tRNA:His-GTG-2-1Psi, tRNA:Ile-AAT-1-3, tRNA:Ile-AAT-1-4, tRNA:Ile-AAT-1-5, tRNA:Ile-AAT-1-6, tRNA:Ile-AAT-1-8, tRNA:Ile-TAT-1-1, tRNA:Ile-TAT-1-2, tRNA:iMet-CAT-1-4,
tRNA:iMet-CAT-1-5, tRNA:Leu-CAA-2-1, tRNA:Leu-CAA-2-3, tRNA:Leu-TAA-2-1, tRNA:Leu-TAG-1-1, tRNA:Leu-TAG-1-2, tRNA:Lys-CTT-1-12, tRNA:Lys-CTT-1-5, tRNA:Met-CAT-1-1, tRNA:Met-CAT-2-1, tRNA:Phe-GAA-1-4, tRNA:Phe-GAA-1-5, tRNA:Pro-AGG-1-2, tRNA:Pro-AGG-1-4, tRNA:Pro-CGG-2-3, tRNA:Ser-CGA-1-1, tRNA:Ser-GCT-1-1, tRNA:Ser-GCT-2-4, tRNA:Ser-GCT-2-5, tRNA:Ser-TGA-1-1, tRNA:Ser-TGA-2-1, tRNA:Thr-AGT-1-4, tRNA:Thr-AGT-2-1, tRNA:Thr-TGT-2-2, tRNA:Thr-TGT-2-3,
tRNA:Trp-CCA-2-2, tRNA:Trp-CCA-2-6, tRNA:Tyr-GTA-1-7, tRNA:Tyr-GTA-1-8, tRNA:Tyr-GTA-1-9, tRNA:Val-AAC-2-2, tRNA:Val-CAC-1-1, tRNA:Val-TAC-1-1, trol, Trpm, TrpRS, trr, Trs23, trsn, trx, Trx2, Trxr1, TrxT, Try29F, Ts, Tsc1, Tsen15, Tsen34, Tsen54, Tsf1,
Tsf2, tsh, tsl, Tsp, Tsp26A, Tsp29Fa, Tsp29Fb, Tsp39D, Tsp42Ea, Tsp42Ed, Tsp42Ee, Tsp42Ef, Tsp42Ei, Tsp42El, Tsp66E, Tsp86D, Tsp96F, Tspo, tsr, Tsr1, tst, tsu, Ttc7, Ttd14, tth,
ttk, TTLL12, TTLL4A, TTLL5, ttm50, tty, tud, Tudor-SN, tun, tup, Tusp, tweek, twin, twit, twr, tws, twz, tx, tyf, TyrRS, tzn, U2A, U2af38, U2af50, U3-55K,
U4-U6-60K, Uba1, Uba2, Uba4, Uba5, Ubc10, Ubc2, Ubc4, Ubc6, UbcE2H, UbcE2M, Ube4B, Ubi-p5E, Ubi-p63E, ubl, Ubqn, Ubr1, Ubr3, Uch-L5, Uck, udd, Uev1A, Ufc1, Ufd1, Ufd4,
Ufl1, Ugalt, UGP, Ugt316A1, Ugt36A1, Ugt36D1, Ugt37C1, Ugt49B1, Uhg1, Uhg2, Uhg3, Uhg4, Uhg5, Uhg8, UK114, Ulp1, unc, Unc-115a, unc-119, unc-4, unc-5, Unc-76, Unc50, und, unk,
uno, Unr, Upf1, Upf2, UQCR-11, UQCR-14, UQCR-6.4, UQCR-C1, UQCR-C2, UQCR-Q, uri, Usf, ush, usp, Usp1, Usp10, Usp12-46, Usp15-31, Usp16-45, Usp2, Usp30, Usp32, Usp39, Usp47, Usp5,
Usp7, Utx, Uxs, uzip, ValRS, Vamp7, Vang, vap, Vap33, vari, vas, Vav, veil, velo, vg, Vha100-1, Vha100-2, Vha13, Vha16-1, Vha16-5, Vha26, Vha36-1, Vha36-3, Vha55, Vha68-1,
Vha68-2, VhaAC39-1, VhaAC45, VhaM9.7-b, VhaPPA1-1, VhaSFD, Vhl, vib, vig, vig2, vih, vimar, vir, vkg, vlc, Vlet, vls, Vml, vn, Vps13, Vps13B, Vps13D, Vps16A, Vps16B, Vps2,
Vps24, Vps26, Vps29, Vps33B, Vps36, Vps37B, Vps39, Vps4, Vps45, Vps50, Vps60, Vps8, vret, vri, Vrp1, vsg, Vsx1, Vsx2, Vta1, vtd, Vti1a, vvl, wac, wake, wap,
wapl, wash, WASp, waw, wb, Wbp2, wcy, wda, wdb, wde, wdn, wdp, Wdr24, Wdr33, Wdr37, Wdr62, WDR79, Wdr82, Wdr92, wech, Wee1, wg, wge, wgn, whd,
wit, wkd, wls, wmd, wnd, Wnk, woc, wol, wrd, WRNexo, Wsck, wuho, wun, wun2, wus, X11L, x16, xit, XNP, Xrcc2, Xrp1, Xxylt, yata, yellow-g, yem,
Yeti, yip2, yki, Ykt6, YL-1, yps, yrt, Ythdc1, Ythdf, ytr, yuri, ZAP3, Zasp52, ZC3H3, Zcchc7, zda, Zdhhc8, zetaCOP, zf30C, zfh1, Zfrp8, Zif, Zip102B, Zip48C, Zip71B,
Zip88E, Zip89B, Zip99C, ZIPIC, Ziz, Zmynd8, Zn72D, ZnT49B, ZnT63C, ZnT77C, ZnT86D, zormin, zpg, Zpr1, zuc, Zw, Zwilch, Zyx
